C-X-C chemokine binding
Homo sapiens, miEAA, miRPathDB GO Molecular function mature

microRNAs (2):
- hsa-miR-100-5p
- hsa-miR-22-3p
